Organism: Homo sapiens
Source: ChEA3 tissue library, muscle
Content: genes co-expressed with the factor in samples of this tissue

Co-expressed genes (300):
ZNF355P, RP11-626K17.5, ACTR3BP2, COL6A5, RP1-274L7.4, GABRR3, OR2H1, SPATA31D5P, TENT5D, SLC17A3, RP11-341D18.2, MUC7, HTR2C, FCRL4, CFHR4, CHIAP2, ANKRD31, CYLC1, TMPRSS3, GALNTL5, LRTM3, TOPAZ1, FRG2DP, GXYLT1P3, GABRG1,
RP11-1E11.2, ZNF72BP, USH2A, AMER2, SERPINI2, AC105342.1, RP11-448K10.1, RP4-791C19.1, C18orf63, RP11-618I10.2, GK2, RNASE9, HHLA1, SALL1P1, SCML4, PCSK5, MC2R, ROCK1P1, BRS3, TRPC5, GOLGA8F, DLGAP2, TDRD15, GOLGA8CP, MORC1,
ST18, ADAM18, RP11-1134I14.2, ABCC13, FOXD4L5, AC125634.1, ADGRG4, VN2R3P, CFHR5, OTP, SLC15A5, THAP12P5, CNGB3, ZNF965P, CSMD3, ARMC3, DSG4, CTC-499B15.1, EXD1, PIWIL1, RAD51AP2, GRIN2B, GS1-54N10.1, GRAMD4P3, ZNF733P,
RP6-22P16.1, DYNAP, USP8P1, CDH7, MTND4P27, RP11-241F15.3, UGT2B29P, GRID2, ADAM7, CTD-2311M21.2, ST8SIA3, CYSLTR1, AC092646.1, ANKRD20A3P, HCFC2P1, CYP7A1, SVOPL, REXO1L1P, RFX4, MGAT4D, RP11-64C12.3, LDHAL6CP, TMEM45A, GRM5, HTN1,
TBC1D8B, SSX6P, ANKRD20A8P, SLCO1A2, DCDC1, UGT8, MORC4, SKINT1L, BNIP3P41, ZNF101P1, ABCA13, CFAP65, OR11A1, AC008565.1, TTLL9, CTAGE16P, RGS13, CFAP54, TAF1L, BLOC1S6, HRG, ADAM2, TCP11X2, TCP10L3, SLITRK2,
XKR7, NPB, GNL2P1, BOD1L2, TAAR2, CLLU1, DACH2, MIPOL1, RP11-331G2.6, ARHGAP42P5, GABRA1, ASTN2, BAGE2, PACRGL, C1orf87, MAB21L3, ASB3, KCNV1, CCDC73, PPIAL4G, GABRG3, FTO, OFCC1, SLC9A4, OR4A14P,
CCDC169, TBC1D29P, ANKRD36BP2, NOS2P3, OPRM1, G6PC2, ZSCAN30, XRCC2, AOX3P, TMPRSS11A, GPRC6A, DNAH7, CCDC122, SLCO1B1, NME7, USP17L11, GABRG2, DCC, PARP15, KPNA5, ODF2L, OR4F17, AP002962.1, C4orf36, KLRD1,
CFAP69, ELAVL4, GRM4, SRRM4, ORC4, AE000660.4, OR6C66P, REDIC1, TMEM212, SRD5A1, C1orf141, PCDHA4, WDPCP, MGAT4C, CDC27P1, PHKBP1, ATP5MGL, MARK2P11, GNGT1, WDR87, GNRHR2, RP11-59E19.3, CYP46A1, AC152010.1, GLYATL1,
CLEC6A, RAB6C-AS1, AKR1B10P2, RP11-557C9.1, TMPRSS15, PLA2G4D, POTEC, TBC1D32, KSR2, SSX3, UGT2A1, AC008132.13, SULT1B1, TRAPPC3L, USP17L22, ACSM2B, FAM9B, ZNF519, CIBAR2, RP11-308D16.2, MOBP, GAD2, CUBNP1, XKR9, RGSL1,
CDH9, SPC25, LRRK1, FCRL3, ANKRD34C, PIK3C2G, STK33, HYDIN, UMODL1, AL023806.1, KYNU, GLIPR1L2, SPATA16, ATP10B, SLC30A8, KMO, ANKRD30BP2, TEX28, EFCAB6, RP11-153M7.3, RSU1P2, RP11-749H20.3, ZDHHC15, FSIP2, KIAA1328,
SUCLG2P4, OPHN1, ATP5F1AP10, GXYLT1P4, EPPIN, INTU, SPEF2, TMEM239, SCD5, TESPA1, IGFL4, MARK2P15, CCDC125, RP11-574M7.1, FAM228B, FSHB, TCTN1, ZKSCAN3, MTND5P27, FBXO47, FRK, ADH4, ANAPC1P1, RP11-545J16.1, HTN3,
FAM111B, RP11-536C10.3, SULT1C5P, HAUS6P2, NIBAN3, CPN2, EYS, PABPC1P13, FAM241A, MTCYBP15, ZC3H11D, GPR12, TMCO5A, RP11-521C20.1, HORMAD2, SCGB3A2, RP11-153I24.5, SCN10A, DCAF8L2, DCAF4L2, NLRP5, GABRA6, UTS2B, CYB5R4, ZNF471

Transcription factor: ZNF804B (zinc finger protein 804B)
